# ZBTB7B (zinc finger and BTB domain containing 7B)

Organism: Homo sapiens
Source: ChEA3 tissue library, heart
Content: genes co-expressed with the factor in samples of this tissue

Co-expressed genes (300):
BMERB1, SDSL, OGFR, FAM131A, FRS3, SLC25A23, UNKL, ALKBH2, ACTR3C, RP11-80H5.5, CAMK1, PRAM1, RP11-339A11.1, STK32A, PSG11, USP17L6P, ZNF679, RP11-561N12.6, PTH2R, ATP6V0CP1, CTB-23I7.3, SIRPB1, RP11-618I10.4, NPM1P24, MSNP1,
ARL5C, OR10J8P, RP4-675G8.3, RP11-546B8.3, ZNF157, ARHGAP42P5, RP13-644M16.4, PHOX2B, MAGEA11, WTAPP1, TTL, PDZD9, WBP2NL, OR51E2, FUT6, AC004813.1, NDST4, RP11-570L14.1, CEACAM22P, ATAD3C, ZNF626, MISO1, BRME1, SPDYE3, RP11-10G12.2,
STMND1, HENMT1, RUNDC3A, CARF, PSPN, NARF, CDC20B, GPR63, NANS, PSMA6, HCAR1, ZSCAN2, SNX11, TNFAIP8, MARVELD3, SFTPB, LA16C-431H6.6, POU2AF1, C10orf67, ATPAF2, MTG2, RPE, RP11-480I12.9, ACOX1, DDX23,
ELMOD3, DEMA1, MYO5C, PSMG4, RNASET2, ZNHIT3, RP11-849H4.2, LRRC69, RP11-551L14.4, ZNF8, NGLY1, SLC39A4, IFT56, PALB2, LILRA2, ZNF468, GPR65, ETNK2, ZNF767P, MLKL, ANKRD42, NPHS2, GIMAP1, TMEM52B, CDAN1,
PIK3CD, COX11, AHI1, SEH1L, ZNF200, SLC1A6, AFG2A, SCLY, RIMKLA, FBXL20, GCC2, SLC4A1, CERS5, CHMP1B, MRTO4, GATAD1, IRAK1BP1, NOL11, XPNPEP3, IFT22, KAT14, SEMA6B, AP4S1, RPAIN, MTND1P10,
CCDC66, TRIM73, C19orf12, MOSPD2, RAB32, LSM7, ZNF555, FHIP1A, ARHGAP22, OSBPL10, AC069368.3, COQ5, WDR73, TSLIG1, ZCCHC8, TVP23C, EHBP1L1, ZNF264, PEX26, PARP8, RSBN1L, RP11-10O17.1, GNAI3, TROAP, CSF3R,
UBE2J2, TESC, MKNK1, HUS1, PPP1R26P4, ZNF813, UNC80, DTX4, FKBP11, CCDC12, TLNRD1, ADPGK, LRCH3, ZNF471, TMEM41B, CCNB3P1, ZNF808, ITGB2, SNCA, GAREM1, DPPA4, FIBP, FLYWCH1, PI4KB, MVD,
IER5, STARD10, FHIP2B, TMEM147, IPO11, KIFC3, NKAP, POMT2, SPRYD4, KIAA0930, ARHGEF6, NLK, ARHGAP28, RPS6KB2, HLA-F, MTAP, PCNX4, UBE2Q1, VPS35L, PM20D2, LPAL2, NFE2L2, EIF2B3, PSEN1, GNE,
ATOSB, IRAG1, H2BC26, RBM8A, MX1, TEN1, PLCD3, NSMF, ZNF506, ELOC, RANBP9, ZBED5, MLLT6, PPM1B, LGALS8, COTL1, ME2, PRMT2IP, MICOS13, RBM5, DCAF11, DHX36, IFT80, TANGO2, TXN2,
TMEM59, AVL9, STIP1, AK2, PDS5A, ORAI2, NUP107, HCFC1, EFR3A, TMEM123, CDC5L, PRKCB, WDR90, RBBP6, VAPB, FER, GRWD1, COX17, ABCE1, ZNFX1, VGLL4, EPB41L5, RACK1, MEGF9, NXN,
VPS26C, SMIM7, APLP1, POLR2A, SPN, TP53INP1, ADGRD1, TSG101, GPR107, FZR1, PYGL, TMEM170A, HBB, TUBGCP6, NCOA1, SHPRH, ANKLE2, RPL21, ASPA, ATP6V1A, CYB561A3, TMEM209, HAGH, NEDD4, RASGRP3,
SPOP, ELK4, TOR1AIP1, CBL, APOBR, ZNF121, SIRT5, FOXO3, SLC28A2, GTF2IRD2, RBM20, SUPT6H, TMEM182, DNTTIP2, ANK3, CCNB1IP1, CAST, TRIM33, PANK2, GPATCH1, EVI5, ZNF766, STRAP, LGMN, CYFIP2
